# negative regulation of adaptive immune response

Organism: Homo sapiens
Source: Harmonizome dataset GO Biological Process Annotations
Set type: biological process
Association: gene-biological process associations from curated gene annotations
Measurement: association by literature curation

Any process that stops, prevents, or reduces the frequency, rate, or extent of an adaptive immune response. (Gene Ontology, GO_0002820)

Genes (29):
ALOX15 BCL6 C4BPA C4BPB CR1 FOXJ1 FOXP3 IFNA2 IFNB1 IL20RB IL33 IL33R IL4 IL4R IL7R JAK3 LILRB1 NDFIP1 NOD2 PPP3CB PTPN6 PTPRC RC3H1 SAMSN1 THOC1
TNFSF4 TRIM27 VSIR XCL1

Link: http://amigo.geneontology.org/amigo/term/GO:0002820
